GO term: RNA 7-methylguanosine cap binding
Species: Mus musculus
Database: Gene Ontology annotations
Description: Binding to a 7-methylguanosine group added cotranscriptionally to the 5' end of RNA molecules transcribed by polymerase II.
Identifier: GO:0000340
Synonyms: RNA m7G cap binding
Parent terms: is a RNA cap binding
Aspect: molecular function
Evidence codes: IBA biological aspect of ancestor; IEA electronic annotation; IPI physical interaction; ISO sequence orthology; ISS sequence or structural similarity

Genes annotated directly (13):
- Ago2 (argonaute RISC catalytic subunit 2): enables, ISS; IEA; ISO
- Cyfip1 (cytoplasmic FMR1 interacting protein 1): enables, ISO
- Dcps (decapping enzyme, scavenger): enables, ISS; IBA; IEA; ISO
- Eif4e (eukaryotic translation initiation factor 4E): enables, ISS; IBA; IEA; ISO
- Eif4e1b (eukaryotic translation initiation factor 4E family member 1B): enables, IBA
- Eif4e2 (eukaryotic translation initiation factor 4E member 2): enables, IBA; ISO
- Eif4e3 (eukaryotic translation initiation factor 4E member 3): enables, IBA
- Fmr1 (fragile X messenger ribonucleoprotein 1): enables, ISO
- Gemin5 (gem nuclear organelle associated protein 5): enables, ISS; ISO
- Larp1 (La ribonucleoprotein 1, translational regulator): enables, ISS; IEA; ISO
- Ncbp1 (nuclear cap binding protein subunit 1): enables, IEA; ISO
- Ncbp2 (nuclear cap binding protein subunit 2): enables, ISS; IBA; ISO
- Ncbp3 (nuclear cap binding subunit 3): enables, IEA; ISS; ISO

Complexes and other annotated entities (1):
- Alternative nuclear cap-binding complex: enables, IPI PMID:26382858
